GO term: immunoglobulin heavy chain V-D-J recombination
Species: Gallus gallus
Database: Gene Ontology annotations
Description: The process in which immunoglobulin heavy chain V, D, and J gene segments are recombined within a single locus utilizing the conserved heptamer and nonomer recombination signal sequences (RSS).
Identifier: GO:0071707
Synonyms: immunoglobulin V-D-J joining
Parent terms: is a immunoglobulin V(D)J recombination
Aspect: biological process
Evidence codes: IEA electronic annotation

Genes annotated directly (2):
- SMC4 (structural maintenance of chromosomes 4): involved in, IEA
- YY2 (YY2 transcription factor): involved in, IEA
